Gene list: SNU601
Species: Homo sapiens
Database: Harmonizome dataset CCLE Cell Line Gene Mutation Profiles
Description: cell line derived from stomach (Cancer Cell Line Encyclopedia)
Set type: cell line
Association: gene-cell line associations by mutation of gene in cell line
Measurement: gene mutation by hybrid capture sequencing

Genes (105):
AAK1, ABL2, ADAM17, ADAM28, ADCK1, ADGRG4, AKAP12, ALPK1, ALPK2, ASPH, ASTN1, AURKC, BCR, BMP2K, BMP4, CACNB2, CDK11B, CDK19, CHD9, CHIC2, CLTCL1, CPNE5, CREB3L2, CSMD3, CXCL12,
CYP1A2, DCLK2, DNAH8, EGF, EP300, EPHA1, EPHA6, ETV1, FBXO43, FGFR3, FN1, FOXP1, GATA1, GLI2, GRIA3, GUCY2C, HDLBP, HIF1A, HIPK3, HNF1A, HSPA1B, IKBKB, IL2, ILK, ITGAV,
ITGB1, ITPR2, KMT2C, KRAS, KTN1, MAF, MAML2, MAML3, MAP3K4, MAP4K5, MAPKAPK3, MECOM, MMP2, MSH2, MST1R, MYLK, NCAM1, NCOA2, NEK3, NF1, NPR1, NR1H2, PAX3, PDGFRA, PDK4,
PGR, PHKG2, PIK3C2A, PIK3CA, PIK3CD, PIP4K2C, PRKDC, PTK6, RICTOR, RIF1, RIMS2, ROBO2, RPS6KB1, RYK, SACS, SCYL3, SIK3, SORL1, SPEN, STK31, SULF2, TGFBR2, TMEM123, TNFRSF1A, TRPM8,
TTN, TYRO3, URB2, VEGFC, WLS
